Organism: Candida albicans SC5314
Source: Candida Genome Database phenotype annotations

Genes whose perturbation gives this phenotype (1):
- CWH8 (Cwh8p): overexpression, homozygous diploid, classical genetics, in all media tested PMID:40919816

Phenotype: chemical compound excretion: increased (farnesol)
Parent terms: is a chemical compound excretion: increased
